Organism: Mus musculus
Source: miEAA, miRBase Seed family mature

microRNAs (1):
mmu-miR-7060-3p

microRNA set: CUACUCU
